CTP salvage
Canis lupus familiaris, Gene Ontology annotations

Any process which produces cytidine 5'-triphosphate (CTP) from derivatives of it, without de novo synthesis.

Identifier: GO:0044211
Synonyms: CTP biosynthetic process via salvage pathway; cytidine 5'-triphosphate salvage
Parent terms: is a CTP biosynthetic process; is a pyrimidine ribonucleotide salvage
Aspect: biological process
Evidence codes: IEA electronic annotation

Genes annotated directly (3):
- UCK1 (uridine-cytidine kinase 1): involved in, IEA
- UCK2 (uridine-cytidine kinase 2): involved in, IEA
- UCKL1 (uridine-cytidine kinase 1 like 1): involved in, IEA
